Organism: Homo sapiens
Source: ChEA3 tissue library, muscle
Content: genes co-expressed with the factor in samples of this tissue

Co-expressed genes (300):
RCC2 PTBP1 ANP32B HDAC1 PHGDH YARS1 SMARCD1 SF3B2 GANAB KHDRBS1 PABPC1 PRKCSH RPL7A ACTG1 KDELR1 MEN1 SRSF9 ANKS6 NUS1 HNRNPA1 EEF2 CTBP2 RPL18 SSRP1 PAICS
FAF2 SUPT16H MTA2 SRP72 PACC1 TOP1MT SND1 NLE1 RRP1B GNB1 MTHFD1L EIF2AK1 AGBL5 NT5DC2 PEF1 TPGS2 JPT2 HMGXB4 ALDH18A1 ASNS TRIM11 HMGN1 XBP1 RNF40 SSR2
APEX2 BTG3 RUMY2 PSAT1 RPSA DCLRE1B RAC3 SIGMAR1 ELF4 SAE1 TICRR JOSD1 CSNK1E RNPEP MTHFD2 HNRNPUL1 WASF2 NRM RPL4 CREB3L2 CDT1 RPS7 POGLUT3 RUMY1 PYCR1
GATAD2A INTS14 CDC7 SH3GL1 SERP1 MIS18A SHISA5 PRELID1 KHSRP TCF3 PPP1R8 RPS2 AMPD2 RPLP0 CAD EIF3D TIMELESS ARHGDIA RUMY4 ELOVL5 GPRIN1 SEC23B PCK2 SARS1 DDOST
SLC16A13 RPL15 TLCD1 TUBB FANCA ELAVL1 FBL PTPN9 KDELR2 CNOT6 XPO6 AK8 DZIP1 FOXM1 SNRPB ESPL1 PCNA MYBL2 SLC35B4 POLDIP3 TYMS NEMP1 NUDT11 REEP4 FANCG
PLAC1 FBXO5 ODF2 NT5C3B RBBP8 U2AF2 SMARCB1 SH3BP1 SLC25A1 NRAS MTPN CDCA5 IMPDH1 LIG1 XPO5 RPS17 ACTB PLD2 BAX DNMT1 TTLL12 GDI1 SHTN1 RAD54L ARCN1
RPL5 STT3A GARS1 RPS4X RECQL4 ASF1B RGS19 GART ASIC1 LRRC59 ARF1 PRPF19 CBS RPL36A HSPA13 MCUB CERS2 ZWINT ISG20L2 SV2A TLCD3A SUMO2 MOV10 PPP4C RFWD3
SLC1A5 NCAPD3 AEN PLK1 PGRMC1 NONO ZNF503 MIEF1 TRIM27 SLC25A22 PPIA FGD1 MAGED1 RNASEH2A NCAPH ARF3 PITPNB ADAR PUSL1 AP2B1 UNC119B GORASP2 JADE3 MSTO1 PYGL
MESP2 RPL28 CDC6 TRAF4 SEPTIN8 TROAP TBL1X ILF2 IFT56 PPT1 GMPS PTMA TAGLN2 NLGN2 SESN2 FBXW9 TUBA1B FSD1 MCM6 IP6K1 POLD1 POLR2A SMARCC1 EIF4EBP1 TMED9
CASP2 TCOF1 ARHGAP39 APH1A QSOX2 DHX33 PSRC1 KLF16 PCGF2 GNB2 SLBP YDJC RAVER1 HDAC2 ZWILCH BUB3 CDK2 CCDC74B TRIP13 SCRN1 DYNC2I2 PRPS2 TNFRSF10B SRSF3 CSNK2A2
VAV2 RPL6 TOMM20 CCT4 SEC63 YWHAB CLTA HMGN2 ZDHHC18 NCAPG2 RPS8 ADSS2 RAD51 HNRNPA3 POC1A TXNDC12 YTHDF2 PES1 EME1 MARCKSL1 BLM CDR2 FANCI BLMH LPCAT1
TRIP6 PKMYT1 DLL3 TRAF3 SULT4A1 CDC23 DPM2 TMEM214 SCAMP4 TEDC2 YWHAZ GTSE1 HASPIN CMTM6 NEIL3 ACLY UBE2Q1 KIF7 CDCA7 SHKBP1 RBM15B HNRNPAB DEGS1 PSMG1 STX5

Transcription factor: TP53 (tumor protein p53)
